Relations of Homo sapiens ATP6V1C1 in curated interaction databases, through Pathway Commons

ATP6V1C1 interacts with ABCD3 (BioGRID) [PMID 22939629]; AHCY (IntAct) [PMID 28877994]; ALDH3A2 (BioGRID) [PMID 26344197]; ANP32E (BioGRID) [PMID 22863883]; ARF6 (IntAct) [PMID 16415858]; ARFIP1 (BioGRID) [PMID 22863883]; ATG7 (BioGRID) [PMID 22863883]; ATL3 (BioGRID) [PMID 26344197]; ATP6AP1 (BioGRID) [PMID 22939629]; ATP6AP2 (IntAct/BioGRID) [PMID 26186194, 28514442, 33961781, 35271311]; ATP6V0A1 (BioGRID) [PMID 33961781, 35271311]; ATP6V0A2 (IntAct/BioGRID) [PMID 28514442, 33961781]; ATP6V0A4 (BioGRID) [PMID 33961781]; ATP6V0D1 (BioGRID) [PMID 35271311]; ATP6V1A (IntAct/BioGRID) [PMID 21674799, 35271311]; ATP6V1B1 (IntAct/BioGRID) [PMID 21674799, 26186194, 28514442, 33961781]; ATP6V1B2 (BioGRID) [PMID 33961781, 35271311]; ATP6V1C2 (IntAct/BioGRID) [PMID 26186194, 28514442, 33961781]; ATP6V1D (BioGRID) [PMID 33961781]; ATP6V1E1 (BioGRID) [PMID 22939629, 35271311]; ATP6V1F (BioGRID) [PMID 35271311]; ATP6V1G1 (BioGRID) [PMID 33961781, 35271311]; ATP6V1G2 (BioGRID) [PMID 33961781]; ATP6V1H (BioGRID) [PMID 35271311]; CBL (BioGRID) [PMID 36470425].
ATP6V1C1 interacts with CDCA3 (IntAct/BioGRID) [PMID 26186194, 28514442]; CISD1 (BioGRID) [PMID 22939629]; CPT1A (BioGRID) [PMID 22939629]; CTTN (IntAct/BioGRID) [PMID 22863883, 28877994]; DAZAP1 (BioGRID) [PMID 35831314]; DGUOK (IntAct/BioGRID) [PMID 28514442]; DNAAF2 (IntAct/BioGRID) [PMID 28514442]; DNM1L (BioGRID) [PMID 22863883]; ESR1 (IntAct/BioGRID) [PMID 31527615]; ESR2 (BioGRID) [PMID 29509190]; FAS (BioGRID) [PMID 34917906]; GPM6A (BioGRID) [PMID 33961781]; GSPT1 (BioGRID) [PMID 22863883]; GSPT2 (BioGRID) [PMID 22863883]; GTF2A1 (BioGRID) [PMID 22863883]; HDDC3 (BioGRID) [PMID 26344197]; HSPA8 (BioGRID) [PMID 32687490]; IDE (BioGRID) [PMID 22863883]; IVNS1ABP (BioGRID) [PMID 22863883]; LAMTOR5 (BioGRID) [PMID 26344197]; LUC7L2 (BioGRID) [PMID 22863883]; MGST3 (BioGRID) [PMID 22939629]; MOV10 (BioGRID) [PMID 22939629]; MRPS35 (BioGRID) [PMID 22939629]; NAPA (IntAct) [PMID 28877994].
ATP6V1C1 interacts with NAPG (IntAct) [PMID 28877994]; NASP (BioGRID) [PMID 22863883]; NDUFA9 (BioGRID) [PMID 26344197]; NR2C2 (BioGRID) [PMID 30463901]; NUFIP1 (IntAct/BioGRID) [PMID 28514442]; PAK2 (BioGRID) [PMID 35271311]; PAWR (BioGRID) [PMID 22863883]; PCBP1 (BioGRID) [PMID 35831314]; PHB2 (BioGRID) [PMID 26344197]; PHGDH (IntAct) [PMID 28877994]; PLEKHA7 (IntAct) [PMID 28877994]; PPARG (IntAct) [PMID 20195357]; PPP2R1A (IntAct/BioGRID) [PMID 26496610]; PRKN (BioGRID) [PMID 35256949]; PSMG3 (BioGRID) [PMID 22863883]; PTP4A2 (BioGRID) [PMID 36300783]; RAB14 (BioGRID) [PMID 26344197]; RDX (BioGRID) [PMID 22863883]; RPN1 (IntAct) [PMID 28877994]; RPRD1B (IntAct) [PMID 28877994]; RPSA (IntAct) [PMID 28877994]; RRBP1 (IntAct) [PMID 28877994]; RSPRY1 (IntAct) [PMID 28877994]; SAFB (IntAct) [PMID 28877994]; SARS1 (BioGRID) [PMID 22863883].
ATP6V1C1 interacts with SDC4 (IntAct) [PMID 28877994]; SEC13 (IntAct) [PMID 28877994]; SEC23A (IntAct) [PMID 28877994]; SEC23B (IntAct) [PMID 28877994]; SEC24C (IntAct) [PMID 28877994]; SEC31A (BioGRID) [PMID 26344197]; SEH1L (IntAct) [PMID 28877994]; SEMA7A (IntAct) [PMID 28877994]; SEPHS1 (IntAct) [PMID 28877994]; SEPTIN2 (IntAct) [PMID 28877994]; SEPTIN7 (IntAct) [PMID 28877994]; SERPINH1 (IntAct) [PMID 28877994]; SET (IntAct) [PMID 28877994]; SETD1A (IntAct) [PMID 28877994]; SF1 (IntAct) [PMID 28877994]; SFPQ (IntAct) [PMID 28877994]; SGF29 (IntAct) [PMID 28877994]; SGTA (IntAct) [PMID 28877994]; SH3GL1 (IntAct) [PMID 28877994]; SH3KBP1 (IntAct) [PMID 28877994]; SHKBP1 (IntAct) [PMID 28877994]; SHMT1 (BioGRID) [PMID 22863883]; SHMT2 (BioGRID) [PMID 22863883]; SIPA1L3 (IntAct) [PMID 28877994]; SLBP (IntAct) [PMID 28877994].
ATP6V1C1 interacts with SMN1 (IntAct) [PMID 28877994]; SMN2 (IntAct) [PMID 28877994]; SMS (IntAct/BioGRID) [PMID 26496610]; SMTN (IntAct) [PMID 28877994]; SNRNP70 (IntAct) [PMID 28877994]; SNW1 (IntAct) [PMID 28877994]; SNX1 (BioGRID) [PMID 22863883]; SNX2 (BioGRID) [PMID 22863883]; SNX6 (BioGRID) [PMID 22863883]; SNX9 (IntAct) [PMID 28877994]; SORBS1 (IntAct) [PMID 28877994]; SORBS2 (IntAct) [PMID 28877994]; SPINT1 (IntAct) [PMID 28877994]; SPTAN1 (IntAct) [PMID 28877994]; SPTBN1 (IntAct) [PMID 28877994]; SQSTM1 (IntAct) [PMID 28877994]; SRC (IntAct) [PMID 28877994]; SRRM2 (IntAct) [PMID 28877994]; SRRT (IntAct) [PMID 28877994]; SRSF5 (BioGRID) [PMID 22939629]; SSR1 (IntAct/BioGRID) [PMID 22939629, 28877994]; STAT1 (BioGRID) [PMID 22863883]; STOML2 (IntAct) [PMID 28877994]; STON2 (IntAct) [PMID 28877994]; TBC1D15 (BioGRID) [PMID 22863883].
ATP6V1C1 interacts with TCIRG1 (BioGRID) [PMID 33961781]; TENT5C (BioGRID) [PMID 32963011]; TLDC2 (IntAct/BioGRID) [PMID 28514442, 33961781]; TRIM67 (BioGRID) [PMID 36215168]; TSN (BioGRID) [PMID 22863883]; TXNDC17 (BioGRID) [PMID 22939629]; TYMS (BioGRID) [PMID 22939629]; UBAC2 (BioGRID) [PMID 22939629]; UBE2T (BioGRID) [PMID 35831314]; VASP (BioGRID) [PMID 22939629]; VPS29 (BioGRID) [PMID 22863883]; VPS35 (BioGRID) [PMID 22863883]; VTA1 (BioGRID) [PMID 22863883].